HIF3A (Homo sapiens): relations recorded in MSigDB transcription factor motif sets

HIF3A has its expression controlled by HIF1A; LEF1; LMO2; MAZ; MYOD1; PAX4; SP1; SPZ1; STAT6; TCF3; TFCP2; VDR.